Gene list: MKN28
Species: Homo sapiens
Database: Harmonizome dataset COSMIC Cell Line Gene CNV Profiles
Description: Well differentiated human gastric adenocarcinoma cell line. (BRENDA Tissue and Enzyme Source Ontology, BTO_0002381)
Set type: cell line
Association: gene-cell line associations by copy number variation of gene across cell lines
Measurement: copy number variation by microarray

High copy number (85):
MIR1469, NR2F2, MIR551A, NR2F2-AS1, PAX5, RTN4R, LINC00896, LOC388849, MIR1286, LOC284865, USP41P, MIR1306, ZDHHC8, TRMT2A, RIMBP3, MIR3618, TMEM191C, TMEM191B, PI4KAP2, DGCR6L, RANBP1, PI4KAP1, DGCR8, POM121L8P, HIC2,
RIMBP3C, ZNF74, POM121L7P, GGT2P, KLHL22, BCRP2, MED15, SCARF2, P2RX6P, SNAP29, POM121L4P, TMEM191A, SERPIND1, PI4KA, SLC7A4, AIFM3, THAP7, LRRC74BNL, THAP7-AS1, CRKL, P2RX6, LZTR1, MIR30B, MIR30D, LOC286094,
ZFAT-AS1, ST3GAL1, KHDRBS3, ZFAT, HHLA1, OC90, EFR3A, CYRIB, ADCY8, GSDMC, CCDC26, SNORA25, TP73, GFOD3P, CCDC27, C1orf174, CEP104, SMIM1, DFFB, LRRC47, WRAP73, TPRG1L, ARHGEF16, MEGF6, PRDM16,
BCR, NDRG1, CCN4, SLA, HPYR1, DNAAF11, PHF20L1, TMEM71, KCNQ3, TG

Low copy number (1):
MIR4474
